microRNA set: GCUCAGU
Species: Rattus norvegicus
Database: miEAA, miRBase Seed family mature

microRNAs (1):
- rno-miR-222-5p
